Organism: Saccharomyces cerevisiae S288C
Source: Alliance of Genome Resources disease annotations
Evidence codes: IEA electronic annotation

Associated genes (1):
- ERS1 (cystinosin-like protein ERS1): implicated via orthology, IEA based on Ctns (Rno)

Disease: Fanconi syndrome
A renal tubular transport disease of the proximal renal tubes characterized by glucosuria, phosphaturia, generalized aminoaciduria and HCO3 wasting.
Identifier: DOID:1062
Synonyms: adult Fanconi anemia; adult Fanconi syndrome; congenital Fanconi syndrome; De Toni-Debre-Fanconi Syndrome; deToni Fanconi syndrome; Fanconi-de-Toni syndrome
Parent terms: is a syndrome; is a renal tubular transport disease
